# protein expression reduced

Organism: Caenorhabditis elegans
Source: WormBase phenotype annotations

Any change that results in lower than normal levels of protein expression compared to control animals.

Genes whose perturbation gives this phenotype (270):
- 21ur-11223: (allele) WBPaper00048983
- 21ur-13624: (allele) WBPaper00048983
- 21ur-14235: (allele) WBPaper00048983
- 21ur-14359: (allele) WBPaper00048983
- abi-1: (RNAi) WBPaper00032282; (RNAi) WBPaper00046120
- abl-1: (RNAi) WBPaper00046120
- act-1 (Actin-1): (RNAi) WBPaper00046120
- act-2: (RNAi) WBPaper00046120
- act-3 (Actin-3): (RNAi) WBPaper00046120
- adm-2: (RNAi) WBPaper00046120
- age-1: (RNAi) WBPaper00049831; (RNAi) WBPaper00046120
- air-1: (RNAi) WBPaper00005041
- air-2: (RNAi) WBPaper00004303; (RNAi) WBPaper00024605
- akt-1: (RNAi) WBPaper00046120
- aldo-1: (RNAi) WBPaper00046120
- alg-1: (allele) WBPaper00059060
- apa-2: (allele) WBPaper00042286
- apr-1: (RNAi) WBPaper00026736
- arf-1: (RNAi) WBPaper00046120
- arrd-15: (RNAi) WBPaper00046120
- arx-1 (Actin-related protein 3): (RNAi) WBPaper00005843
- arx-4: (RNAi) WBPaper00046120
- atfs-1: (RNAi) WBPaper00050142
- atn-1: (RNAi) WBPaper00046120
- azyx-1: (RNAi) WBPaper00046120
- bir-1: (RNAi) WBPaper00004303
- bre-1: (RNAi) WBPaper00046120
- C04G6.4: (RNAi) WBPaper00046120
- C37A2.t1: (RNAi) WBPaper00035201
- C47B2.2: (RNAi) WBPaper00046120
- capg-1 (Condensin complex subunit capg-1): (RNAi) WBPaper00032450
- car-1: (RNAi) WBPaper00026922
- cav-1: (RNAi) WBPaper00046120
- ced-10: (RNAi) WBPaper00046120
- ced-5: (RNAi) WBPaper00046120
- ced-9: (RNAi) WBPaper00035144
- chs-1: (RNAi) WBPaper00028588
- clk-2: (allele) WBPaper00036073
- clp-1 (Calpain clp-1): (RNAi) WBPaper00046120
- clpp-1: (RNAi) WBPaper00050142
- cnt-1: (RNAi) WBPaper00046120
- crn-1 (Flap endonuclease 1): (RNAi) WBPaper00046120
- crt-1: (RNAi) WBPaper00046120
- csn-5: (RNAi) WBPaper00030943
- cutc-1: (RNAi) WBPaper00046120
- cyb-2.1: (RNAi) WBPaper00046120
- cyb-2.2: (RNAi) WBPaper00046120
- cye-1: (RNAi) WBPaper00035201
- cysl-1: (RNAi) WBPaper00046120
- D1007.4: (RNAi) WBPaper00046120
- D2063.1: (RNAi) WBPaper00046120
- D2096.14: (RNAi) WBPaper00046120
- daf-16: (allele) WBPaper00042333; (RNAi) WBPaper00036474
- daf-18: (RNAi) WBPaper00046120
- daf-2: (RNAi) WBPaper00049831; (RNAi) WBPaper00046120
- dat-1: (allele) WBPaper00041219
- deb-1: (RNAi) WBPaper00046120
- dep-1: (RNAi) WBPaper00046120
- dpy-27: (RNAi) WBPaper00032450
- drp-1: (RNAi) WBPaper00035144
- dyn-1: (RNAi) WBPaper00034638; (RNAi) WBPaper00046120
- eef-1A.1: (RNAi) WBPaper00039783
- eef-1A.2: (RNAi) WBPaper00039783
- eef-1B.1 (putative elongation factor 1-beta/1-delta 1): (RNAi) WBPaper00039783
- eef-1G: (RNAi) WBPaper00039783
- eef-2: (RNAi) WBPaper00039783
- egc-3: (RNAi) WBPaper00044216
- ehs-1: (allele) WBPaper00031112
- eif-1: (RNAi) WBPaper00039783
- eif-1.A: (RNAi) WBPaper00039783
- eif-2Bdelta: (RNAi) WBPaper00032136
- elt-2: (RNAi) WBPaper00038308; (RNAi) WBPaper00059970
- emb-27 (Cell division cycle protein 16 homolog): (allele) WBPaper00033119
- emc-6: (allele) WBPaper00042060
- epi-1: (RNAi) WBPaper00027713
- erm-1: (RNAi) WBPaper00046120
- eva-1: (RNAi) WBPaper00046120
- F17C11.14: (RNAi) WBPaper00039783
- F17C11.15: (RNAi) WBPaper00039783
- F22B5.10 (Calcium load-activated calcium channel homolog): (RNAi) WBPaper00046120
- F22F7.7: (RNAi) WBPaper00046120
- F25H2.12: (RNAi) WBPaper00046120
- F25H2.4: (RNAi) WBPaper00046120
- F26A3.4: (RNAi) WBPaper00046120
- F31F4.1: (RNAi) WBPaper00046120
- F42H10.3: (RNAi) WBPaper00046120
- famh-136: (RNAi) WBPaper00046120
- fem-2: (RNAi) WBPaper00046120
- fhod-1: (allele) WBPaper00047037
- fln-2: (RNAi) WBPaper00046120
- fnta-1: (RNAi) WBPaper00046120
- ftt-2: (RNAi) WBPaper00027682
- fzo-1: (allele) WBPaper00035144; (RNAi) WBPaper00035144
- gei-15: (RNAi) WBPaper00046120
- gex-2: (RNAi) WBPaper00032282
- gex-3: (RNAi) WBPaper00032282; (RNAi) WBPaper00035252
- git-1: (RNAi) WBPaper00046120
- gldi-9: (RNAi) WBPaper00046120
- glp-1: (allele) WBPaper00038310; (allele) WBPaper00040076
- glp-4 (Valine--tRNA ligase): (allele) WBPaper00027619
- gna-2: (RNAi) WBPaper00028588
- gos-28: (allele) WBPaper00034768
- gpb-2 (Guanine nucleotide-binding protein subunit beta-2): (allele) WBPaper00035489
- gsk-3: (RNAi) WBPaper00026736
- gtl-2: (RNAi) WBPaper00046120
- gyg-1 (Glycogenin-1): (RNAi) WBPaper00046120
- har-1: (RNAi) WBPaper00046120
- hbl-1: (RNAi) WBPaper00003392
- hcp-6 (Condensin-2 complex subunit hcp-6): (RNAi) WBPaper00032450
- hgo-1: (RNAi) WBPaper00046120
- him-4 (EGF-like domain-containing protein;Ig-like domain-containing protein): (RNAi) WBPaper00046120
- hip-1: (RNAi) WBPaper00046120
- hop-1: (RNAi) WBPaper00005903
- hsp-6: (RNAi) WBPaper00028954
- icd-1: (RNAi) WBPaper00046120
- ifa-1: (RNAi) WBPaper00046120
- ifg-1: (RNAi) WBPaper00039783
- ina-1 (Integrin alpha ina-1): (allele) WBPaper00035117
- inpp-1 (Inositol polyphosphate-related phosphatase domain-containing protein): (RNAi) WBPaper00046120
- inso-1: (RNAi) WBPaper00046120
- K02C4.7: (RNAi) WBPaper00046120
- K07C11.11: (RNAi) WBPaper00005041
- kin-1: (RNAi) WBPaper00046120
- kin-21: (RNAi) WBPaper00046120
- kin-32: (allele) WBPaper00031545
- klc-1: (RNAi) WBPaper00025176
- klc-2: (RNAi) WBPaper00025176
- kle-2: (RNAi) WBPaper00032450
- let-363: (RNAi) WBPaper00032136
- let-502: (RNAi) WBPaper00046120
- let-60: (RNAi) WBPaper00046120
- let-92: (RNAi) WBPaper00038325
- lev-11: (allele) WBPaper00001894
- lin-17: (allele) WBPaper00002582
- lin-54: (allele) WBPaper00038427
- lmn-1: (RNAi) WBPaper00033439
- lpin-1: (RNAi) WBPaper00033439
- lrp-1: (RNAi) WBPaper00046120
- ltah-1.2: (RNAi) WBPaper00040287
- ltd-1: (RNAi) WBPaper00046120
- M79.2: (RNAi) WBPaper00046120
- mans-1: (RNAi) WBPaper00033017
- mars-1: (RNAi) WBPaper00032521
- mdt-15: (RNAi) WBPaper00027365
- mdt-22: (RNAi) WBPaper00050142
- mel-28: (RNAi) WBPaper00028456
- mig-1: (allele) WBPaper00002582
- mix-1 (Mitotic chromosome and X-chromosome-associated protein mix-1): (RNAi) WBPaper00032450
- mlp-1 (Cysteine-rich protein 1): (RNAi) WBPaper00046120
- mpk-1: (RNAi) WBPaper00046120
- mrpl-1: (allele) WBPaper00042060
- nap-1: (RNAi) WBPaper00046120
- nck-1: (allele) WBPaper00038275
- ndrr-1: (RNAi) WBPaper00046120
- nfm-1: (RNAi) WBPaper00046120
- nhx-2: (RNAi) WBPaper00046120
- npp-20: (RNAi) WBPaper00046120
- npr-1: (allele) WBPaper00032196
- nssp-4: (RNAi) WBPaper00046120
- oga-1 (protein O-GlcNAcase): (RNAi) WBPaper00049831
- ogt-1 (UDP-N-acetylglucosamine--peptide N-acetylglucosaminyltransferase;protein O-GlcNAc transferase): (allele) WBPaper00035502
- paa-1: (RNAi) WBPaper00038325
- pab-1: (RNAi) WBPaper00046120
- pak-1: (RNAi) WBPaper00046120
- par-3: (allele) WBPaper00002796; (RNAi) WBPaper00030923
- par-5 (14-3-3 domain-containing protein;14-3-3-like protein 1): (allele) WBPaper00005079; (RNAi) WBPaper00027682
- pars-2: (RNAi) WBPaper00032521
- pat-2: (RNAi) WBPaper00046120
- pat-3: (RNAi) WBPaper00046120
- pat-4: (RNAi) WBPaper00046120
- pat-6: (RNAi) WBPaper00046120
- pbs-2: (RNAi) WBPaper00046120
- pck-1 (Phosphoenolpyruvate carboxykinase): (RNAi) WBPaper00046120
- pdk-1 (3-phosphoinositide-dependent protein kinase 1): (RNAi) WBPaper00046120
- pept-1: (allele) WBPaper00045460; (RNAi) WBPaper00045460
- pes-9: (RNAi) WBPaper00040287
- pfd-2: (RNAi) WBPaper00046120
- pfn-1: (RNAi) WBPaper00046120
- phb-1: (RNAi) WBPaper00035277
- phb-2 (Mitochondrial prohibitin complex protein 2): (RNAi) WBPaper00035277
- pigb-1: (RNAi) WBPaper00039783
- pkc-3: (RNAi) WBPaper00003228
- pkn-1: (RNAi) WBPaper00046120
- plc-3: (RNAi) WBPaper00046120
- plp-1: (RNAi) WBPaper00032400
- pop-1: (RNAi) WBPaper00026736
- ppk-1: (RNAi) WBPaper00046120
- ptp-1: (RNAi) WBPaper00046120
- ptp-3: (RNAi) WBPaper00046120
- pxl-1: (RNAi) WBPaper00046120
- R13H8.3: (allele) WBPaper00042333
- R13H8.5: (allele) WBPaper00042333
- R13H8.6: (allele) WBPaper00042333
- rack-1: (RNAi) WBPaper00034709; (RNAi) WBPaper00046120
- rars-1: (RNAi) WBPaper00032521
- rec-8: (RNAi) WBPaper00030764
- rho-1: (RNAi) WBPaper00046120
- rict-1: (allele) WBPaper00045812; (RNAi) WBPaper00040287
- rme-2: (allele) WBPaper00003831
- rml-1: (RNAi) WBPaper00046120
- rnr-1: (RNAi) WBPaper00032112
- rnr-2: (RNAi) WBPaper00032112
- rsbp-1: (allele) WBPaper00035489; (RNAi) WBPaper00046120
- sdn-1: (RNAi) WBPaper00046120
- set-16: (RNAi) WBPaper00041072
- set-18: (RNAi) WBPaper00046120
- sex-1: (allele) WBPaper00030931
- sft-4: (RNAi) WBPaper00040287
- sgk-1: (allele) WBPaper00045812
- shc-1: (RNAi) WBPaper00046120
- sip-1: (RNAi) WBPaper00046120
- skn-1: (RNAi) WBPaper00032980
- smg-8: (RNAi) WBPaper00046120
- snr-6: (RNAi) WBPaper00046120
- snx-1: (RNAi) WBPaper00044216
- sorb-1: (RNAi) WBPaper00046120
- spd-2: (RNAi) WBPaper00013494
- spr-2: (allele) WBPaper00041364
- spv-1: (RNAi) WBPaper00046120
- sqrd-1: (allele) WBPaper00048983
- ssl-1: (allele) WBPaper00035328
- stam-1: (allele) WBPaper00040092
- sur-6: (RNAi) WBPaper00038325
- sut-1: (allele) WBPaper00030773
- syd-2 (Liprin-alpha): (RNAi) WBPaper00046120
- T08B2.11: (RNAi) WBPaper00046120
- T12D8.9: (RNAi) WBPaper00046120
- T25B9.5: (RNAi) WBPaper00046120
- T27F6.6: (RNAi) WBPaper00032521
- tac-1: (allele) WBPaper00030890
- taf-5: (RNAi) WBPaper00005725
- tba-4: (RNAi) WBPaper00046120
- tbx-9: (allele) WBPaper00006477
- tln-1: (RNAi) WBPaper00046120
- tmie-1: (RNAi) WBPaper00046120
- tns-1: (RNAi) WBPaper00046120
- tsp-8 (Tetraspanin): (RNAi) WBPaper00046120
- ttll-12: (RNAi) WBPaper00046120
- ufc-1: (RNAi) WBPaper00046120
- ufd-1: (RNAi) WBPaper00046120
- unc-103: (RNAi) WBPaper00046120
- unc-112: (RNAi) WBPaper00046120
- unc-116: (RNAi) WBPaper00025176
- unc-16: (RNAi) WBPaper00046120
- unc-52: (RNAi) WBPaper00027713
- unc-62: (RNAi) WBPaper00035102
- unc-73: (RNAi) WBPaper00046120
- unc-97: (RNAi) WBPaper00046120
- vab-10: (RNAi) WBPaper00046120
- vav-1: (RNAi) WBPaper00046120
- vha-9: (RNAi) WBPaper00046120
- vps-35: (RNAi) WBPaper00044216
- W03F9.1: (RNAi) WBPaper00046120
- wip-1: (RNAi) WBPaper00027006
- wsp-1: (RNAi) WBPaper00027006
- wve-1: (RNAi) WBPaper00032282; (RNAi) WBPaper00035252
- Y19D2B.1: (RNAi) WBPaper00046120
- Y1A5A.1 (LIM zinc-binding domain-containing protein): (RNAi) WBPaper00046120
- Y43F8B.2: (RNAi) WBPaper00046120
- Y43F8B.3: (RNAi) WBPaper00046120
- Y57G11C.3: (RNAi) WBPaper00046120
- Y69E1A.3: (RNAi) WBPaper00046120
- zig-12: (RNAi) WBPaper00046120
- ZK637.14: (RNAi) WBPaper00046120
- ZK970.t1: (RNAi) WBPaper00050142
- ZK970.t2: (RNAi) WBPaper00050142
- ZK970.t3 (tRNA-Pro): (RNAi) WBPaper00050142
- ZK970.t4: (RNAi) WBPaper00050142
- zyg-9: (allele) WBPaper00030890
- zyx-1 (Zyxin): (RNAi) WBPaper00046120

Further genes annotated to more specific terms (42):
mlt-10 egl-20 tax-4 fos-1 mig-14 fem-1 glo-1 lpd-2 plc-4 prp-40 mig-6 tlk-1 aspm-1 R05G6.18 sbp-1 lin-10 nnt-1 unc-85 sma-9 cki-2 trpp-3 taf-9 hcf-1 pisy-1 zen-4
larp-1 unc-17 hlh-3 ceh-39 hif-1 par-1 taf-4 unc-31 mel-26 tax-2 lin-61 odr-3 lin-26 taf-10 unc-2 ama-1 ing-3

Identifier: WBPhenotype:0000120
Parent terms: is a level of protein expression variant
Child terms with annotated genes: enzyme expression level reduced (3); protein expression reduced cell specific (5); protein expression absent (46)
